Organism: Homo sapiens
Source: Probes & Drugs

Targets (5):
- HTR3A (5-hydroxytryptamine receptor 3A): biochemical pActivity 6.72; cellular pActivity 6.72
- HTR3B (5-hydroxytryptamine receptor 3B): biochemical pActivity 6.72; cellular pActivity 6.72
- HTR3C (5-hydroxytryptamine receptor 3C): biochemical pActivity 6.72; cellular pActivity 6.72
- HTR3D (5-hydroxytryptamine receptor 3D): biochemical pActivity 6.72; cellular pActivity 6.72
- HTR3E (5-hydroxytryptamine receptor 3E): biochemical pActivity 6.72; cellular pActivity 6.72

Compound: PD129932
